Organism: Homo sapiens
Source: Human Protein Atlas

Genes (217):
IGLC1, IGKV2-30, IGKV6-21, IGHV4-30-2, IGHV5-51, IGKV1-17, IGHG1, IGHJ6, IGHV4-4, IGLV4-60, IGKV1D-8, GPR15, IGLV10-54, FCRL2, IGHV3OR16-13, CD79A, IGHV2-26, IGLV4-3, IGLJ2, IGHV3-13, IGHV4-59, IGLL1, IGKV3-20, IGKV1-9, IGHV4-39,
IGHV3-64D, IGHV4-28, IGLV2-18, TNFRSF13B, IGLV7-46, IGHV3-21, IGKV6D-41, IGHD3-10, IGKV3OR2-268, NUGGC, IGHV1OR15-1, IGHV1-45, IGKV2D-30, IGLV3-25, IGHV3-11, IGKV3-7, IGLV5-48, IGKV1OR2-108, IGHV1-58, IGHV4-34, IGHV3-35, PNOC, IGKV1D-39, IGKV1-6, IGHJ5,
CD27, IGHV3-7, MC4R, IGLV3-27, IGHV2-70, IGHV3OR16-10, IGHV1-3, IGHV4OR15-8, IGLV5-37, IGHV3-48, IGHV1-24, IGLJ6, SEL1L3, JSRP1, IGLV7-43, IGKV1D-17, IGLV1-36, IGLV3-9, IGLV2-8, FCRL5, IGLV8-61, IGKV4-1, IGKV5-2, IGHV3OR16-9, IGKJ5,
IGHD2-21, IGKV1-33, IGLV1-50, IGKV1D-37, MZB1, IGLV2-11, IGKV3-11, IGKV1-27, ZNF215, IGHG2, IGHV3-15, P2RX5, IGHV1-18, IGHJ1, EAF2, CCR2, IGLV2-23, IGKV1D-42, IGLC2, IGHV1OR15-9, IGLV5-45, IGHV1-69D, POU2AF1, IGLV1-51, IGHV3-73,
IGHV2-5, IGKV2-40, IGHV3-16, CIBAR2, IGHJ4, IGHV3OR16-12, IGKV2-28, IGLJ1, IGHV3-49, IGHD3-22, IGLV2-14, IGKV2D-40, IGHV3-38, IGLV2-33, IGLJ3, IGLV3-21, IGLV3-16, IGKV3D-7, IGLV6-57, IGHV8-51-1, IGHV3-66, IGKV2D-26, IGHV3-72, IGLV3-32, IGHJ2,
IGHV2-70D, IGKV3D-11, GPRC5D, IGKV2D-29, IGHD2-2, IGKV1D-12, IGKV1D-33, IGHV3-23, FKBP11, IGKV3D-20, IGHG3, IGHV3OR16-17, IGKV1D-13, IGKV1-39, IGLV11-55, IGLV3-1, IGKC, IGHJ3, IGHD3-3, IGHA1, IGHD2-15, AMPD1, IGHV1-69-2, LAX1, ISL2,
IGLV4-69, IGKV1-16, TAS1R3, IGLV3-22, IGHV3OR15-7, TNFRSF17, IGHV3OR16-8, NXPE4, IGKJ1, SNAI3, IGKJ4, BTLA, IGKJ2, IGHV1-46, IGKV1-37, CD180, IGHV3-64, IGHV7-81, IGKV2D-24, DERL3, IGLJ7, IGLV3-12, IGKV1-5, ENSG00000281179, IGKV2-24,
IGLC7, IGHD, IGHV4-61, SPAG4, IGHD3-9, IGKV1D-16, IGHV3-74, IGLV3-10, PIM2, IGHV1OR21-1, IGHV3-43, IGKV1D-43, IGKV1-8, IGHV7-4-1, IGKV3D-15, IGHV1-69, IGHM, IGKV1-12, IGHV6-1, ENSG00000278263, IGKV2D-28, IGHV3-20, IGHV3-53, IGLV1-40, IGKV6D-21,
JCHAIN, IGKJ3, IGLV1-44, IGLV3-19, TXNDC11, IGLV9-49, TXNDC5, IGHV3-30, MIXL1, IGKV3-15, IGHV3-33, IGHA2, IGLV1-47, MEI1, IGHV1-2, IGLC3, VPREB1

Gene class: Breast - Plasma cells (cell type enriched in tissue)
